Cell type: Chrp_76, allen brain
Species: Homo sapiens
Database: Human Reference Atlas ASCT+B tables
Located in: brain
Organ: allen brain
References: Siletti, Kimberly et al. 2022. "Transcriptomic diversity of cell types across the adult human brain." bioRxiv. https://doi.org/10.1101/2022.10.12.511898; https://doi.org/10.1101/2022.10.12.511898

Gene markers (4):
ST18, PLP1, RP11-690J15.1, OTX2-AS1
